Disease: systemic juvenile rheumatoid arthritis
Species: Homo sapiens
Database: Alliance of Genome Resources disease annotations
Description: A rheumatoid arthritis that involves an autoimmune disease onset in children under 16 which attacks the healthy cells and tissue of located in joint.
Identifier: DOID:676
Synonyms: juvenile arthritis; JUVENILE ARTHRITIS DUE TO DEFECT IN LACC1; Juvenile-Onset Still's Disease; Juvenile Onset Still Disease; juvenile rheumatoid arthritis; Still's disease
Parent terms: is a rheumatoid arthritis
Evidence codes: IAGP association of genotype and phenotype; IEP expression pattern; IMP mutant phenotype

Associated genes (22):
- SLC26A2 (solute carrier family 26 member 2): implicated, IAGP PMID:17393463
- CRP (C-reactive protein): marker, IEP PMID:22885951
- CIITA (class II major histocompatibility complex transactivator): implicated, IAGP PMID:17661914
- GSTT1 (glutathione S-transferase theta 1): implicated, IAGP PMID:18328165
- IL6 (interleukin 6): marker, IEP PMID:9489833 | implicated, IAGP
- CCR5 (C-C motif chemokine receptor 5): implicated, IAGP PMID:16775617
- HLA-DQA1 (major histocompatibility complex, class II, DQ alpha 1): marker, IEP PMID:19811310 | implicated, IAGP PMID:10457895
- PTPN22 (protein tyrosine phosphatase non-receptor type 22): implicated, IAGP PMID:15934099
- HLA-DRB1 (major histocompatibility complex, class II, DR beta 1): implicated, IAGP PMID:7955632; IAGP PMID:19908388; IAGP PMID:10457895
- HFE (homeostatic iron regulator): implicated, IAGP PMID:16047841
- HLA-DQB1 (major histocompatibility complex, class II, DQ beta 1): implicated, IAGP PMID:10457895
- MIF (macrophage migration inhibitory factor): implicated, IAGP
- LACC1 (laccase domain multifunctional purine nucleosidase 1): implicated, IAGP
- SLC11A1 (solute carrier family 11 member 1): implicated, IAGP PMID:10857800
- SELP (selectin P): marker, IEP PMID:21124648
- HSPD1 (heat shock protein family D (Hsp60) member 1): marker, IEP PMID:8255671
- IL1A (interleukin 1 alpha): implicated, IAGP PMID:8162643
- THBD (thrombomodulin): marker, IEP PMID:15209962
- SH2D2A (SH2 domain containing 2A): implicated, IAGP PMID:15129233
- IL6R (interleukin 6 receptor): implicated, IMP PMID:18358927
- IL2 (interleukin 2): marker, IEP PMID:21859687
- MBL2 (mannose binding lectin 2): marker, IEP PMID:18334024

Shown not to apply (2):
- CIITA : not implicated, IAGP PMID:16426246
- CCR5 : not implicated, IAGP PMID:17565662
